Set: PMC3712200-584604.f1.pdf-12-ZNF721 ZNF721
Species: Homo sapiens
Database: Enrichr library Rummagene transcription factors
Study: PMC3712200
Set type: gene sets mined from supplementary tables of open-access papers
Resource: https://rummagene.com/

Genes (87):
ARG2, BAZ2B, BHLHE40, BIRC2, CCDC28A, CCDC47, CD274, CENPQ, CLDND1, CNOT8, CPEB2, CPNE8, CREBRF, CXADR, DDX10, DIAPH1, DNAJC3, DOHH, DOT1L, DUSP5, E2F4, E2F5, EXOC8, EZH1, FBXO36,
GAD1, GGNBP2, GPN3, H2AC18, H2AC19, HCN3, INPP1, IRAK2, JMJD1C, KAT2B, KCTD9, KLB, KLHL24, LAT, LSM1, LSMEM1, LTN1, MAG, MAP3K15, MAPK8IP3, MINDY2, MNT, OTUD3, PBDC1, PDGFB,
PHIP, PIBF1, PLAUR, PLK3, POU5F1, POU5F1B, PUM2, RASSF1, RC3H1, RC3H2, RNF112, SBDS, SCML2, SELENOT, SGPP1, SLC16A1, SLC39A7, SLTM, SNX16, SREK1IP1, STK3, TAPT1, TCERG1, TCF7L2, TM4SF1,
TMEM184A, TNFRSF10A, TNFRSF10B, TNFRSF10C, TNFRSF10D, TNFRSF12A, UPF3B, VSTM2A, ZBTB1, ZBTB18, ZGLP1, ZMYM2
